NADPH oxidase complex
Canis lupus familiaris, Gene Ontology annotations

A enzyme complex of which the core is a heterodimer composed of a light (alpha) and heavy (beta) chain, and requires the cytosolic regulatory subunits at least NCF1/p47-phox, NCF2/p67-phox, NCF4/p40-phox and the small GTPase RAC1 or RAC2 for activity. Functions in superoxide generation by the NADPH-dependent reduction of O2.

Identifier: GO:0043020
Parent terms: is a plasma membrane protein complex; is a oxidoreductase complex
Aspect: cellular component
Evidence codes: IBA biological aspect of ancestor; IEA electronic annotation

Genes annotated directly (2):
- CYBA (cytochrome b-245 alpha chain): part of, IBA
- NCF4 (neutrophil cytosolic factor 4): part of, IEA; IBA

Genes annotated directly: part of, IEA (5):
NCF1, NOX1, NOX5, NOXO1, RAC2

Genes annotated directly: part of, IBA; IEA (7):
- CYBB (cytochrome b-245 beta chain)
- NOX3 (NADPH oxidase 3)
- DUOX2 (dual oxidase 2)
- NOX4 (NADPH oxidase 4)
- NCF2 (neutrophil cytosolic factor 2)
- NOXA1 (NADPH oxidase activator 1)
- DUOX1 (dual oxidase 1)
